Organism: Rattus norvegicus
Source: Rat Genome Database disease ontology annotations
Evidence codes: ISO sequence orthology; ISS sequence or structural similarity

Genes annotated directly (1):
- Bbs10: ISO from CTD; ISO from OMIM; ISO from ClinVar PMID:16582908; 1 more

Disease: Bardet-Biedl syndrome 10
A Bardet-Biedl syndrome that has material basis in homozygous or compound heterozygous mutation in the BBS10 gene on chromosome 12q21.
Identifier: DOID:0110132
Synonyms: Bardet-Biedl syndrome type 10; BBS10; BBS10-related condition
Parent terms: is a Bardet-Biedl syndrome
